C10orf62 (Homo sapiens): relations recorded in curated interaction databases

C10orf62 interacts with FAM50A (BioGRID) [PMID 33961781]; FXR2 (IntAct/BioGRID/HPRD) [PMID 16189514, 25416956]; KRT40 (IntAct/BioGRID) [PMID 25416956]; KRTAP1-1 (IntAct/BioGRID) [PMID 32296183]; KRTAP10-3 (BioGRID) [PMID 25416956]; KRTAP10-8 (IntAct/BioGRID) [PMID 32296183]; KRTAP10-9 (IntAct/BioGRID) [PMID 25416956]; KRTAP4-12 (IntAct/BioGRID/HPRD) [PMID 16189514]; KRTAP5-9 (IntAct/BioGRID) [PMID 25416956]; MDFI (IntAct/BioGRID/HPRD) [PMID 10688190, 16189514, 19060904, 19447967, 25416956]; PFDN5 (IntAct/BioGRID) [PMID 32296183]; PLSCR1 (IntAct/BioGRID/HPRD) [PMID 16189514]; TRAF3 (IntAct/BioGRID) [PMID 32296183].